Diffuse skin atrophy
Homo sapiens, Human Phenotype Ontology gene annotations

Identifier: HP:0007488
Parent terms: is a Dermal atrophy

Genes with this phenotype in their diseases (6):
- CD28 (CD28 molecule): Classic mycosis fungoides (ORPHA:2584, occasional)
- CTLA4 (cytotoxic T-lymphocyte associated protein 4): Classic mycosis fungoides (ORPHA:2584, occasional)
- FERMT1 (FERM domain containing kindlin 1): Kindler syndrome (OMIM:173650)
- GSN (gelsolin): AGel amyloidosis (ORPHA:85448, occasional)
- PORCN (porcupine O-acyltransferase): Focal dermal hypoplasia (ORPHA:2092, very frequent)
- TNFRSF1B (TNF receptor superfamily member 1B): Classic mycosis fungoides (ORPHA:2584, occasional)
